# GAS2

Organism: Homo sapiens
Source: Harmonizome dataset Pathway Commons Protein-Protein Interactions
Set type: interacting protein
Association: protein-protein associations from low-throughput or high-throughput protein-protein interaction data
Measurement: association by data aggregation

growth arrest-specific 2. The protein encoded by this gene is a caspase-3 substrate that plays a role in regulating microfilament and cell shape changes during apoptosis. It can also modulate cell susceptibility to p53-dependent apoptosis by inhibiting calpain activity. Multiple alternatively spliced variants, encoding the same protein, have been identified. [provided by RefSeq, Jan 2009] (NCBI Entrez Gene Database, 2620)

Genes (6):
CASP3, ACTA1, CAPN1, CAPN2, CASP7, APP

Link: http://www.ncbi.nlm.nih.gov/gene/2620
